# normal tRNA methyltransferase activity

Organism: Schizosaccharomyces pombe
Source: PomBase single-locus phenotype annotations

A molecular function phenotype in which the observed rate of a tRNA methyltransferase activity is normal (i.e. indistinguishable from wild type).

Genes whose perturbation gives this phenotype (3):
- pka1 (cAMP-dependent protein kinase catalytic subunit Pka1): pka1delta (deletion, Substance quantification) PMID:23074192
- sck1 (serine/threonine protein kinase S6K family Sck1): sck1delta (deletion, Substance quantification) PMID:23074192
- tor1 (TORC2 serine/threonine protein kinase Tor1): tor1delta (deletion, Substance quantification) PMID:23074192

Identifier: FYPO:0001770
Parent terms: is a normal catalytic activity
